Organism: Homo sapiens
Source: Harmonizome dataset TISSUES Text-mining Tissue Protein Expression Evidence Scores
Set type: tissue
Association: protein-tissue associations from automated text-mining of biomedical literature
Measurement: association by text-mining

Genes (152):
SENP3, TCN2, LY6E, ADGRL1, ZFP2, SENP6, TLR2, CALR, GPLD1, MUC5B, ZNF692, CLASP1, DNAH8, RASGEF1B, CD4, LAMP1, FN1, GNPDA1, FTL, FTH1, ENTPD2, PSME4, HEBP2, CD55, SGO1,
ALB, BACE1, RAB5A, RARS2, MBL2, BDKRB2, A2M, EEF1B2, EEA1, DGKQ, CPM, NDUFA5, CTSL, KRT18, RPAP3, KNG1, PARG, SLC29A2, FBF1, PTAFR, LMAN1, SNRNP200, C3, LMLN, TOX,
CCL5, ADSL, CCL3, SLC29A3, SELENOI, GALP, TF, RBM15, SRPX2, VRK1, MRC1, LGALS3, LAMC1, GPR148, FOXRED1, CD79A, CHN2, C2, GLB1, PFKM, LGALS13, PLCB4, YJU2B, CSHL1, SYT7,
ACE, TSPO, ADIPOQ, NOS2, DGKA, IDH2, DNM2, AFM, TGFB1, UPRT, CXCR2, CHM, TNF, PTPRD, TLR4, PTS, PTPN12, FCN3, FCN2, NFIC, NFIX, EPX, ADA, CAT, NID1,
ANK2, PTOV1, SQLE, GPR135, ATP12A, ATP4A, TCN1, KCNJ13, EDN1, IL2RA, PLCB1, UMPS, PRF1, LAP3, IL17C, SERPINA4, TGFBR1, SMPD1, UPP1, NHERF2, H2AC20, H2AC19, H2AC18, PLA2G1B, PTPN11,
CTNNBIP1, PRODH, PHF12, CCR5, RNH1, PBK, IL2, DHODH, PYGB, PYGL, CAST, PLEK, PYGM, SRRM1, NT5E, ACP3, FLOT1, MAPK11, BPGM, ITGA2, FDFT1, IFNG, GPR176, PPP3R1, GSN,
ACHE, TIPARP

Gene set: trypomastigote
Any of the bodies representing the morphologic (trypanosomal) stage in the life cycle of certain trypanosomatid protozoa, resembling the typical adult form of members of the genus Trypanosoma, in which the slender elongate cell has a kinetoplast and basal body located at the posterior end and a flagellum running anteriorly along an undulating membrane to become a free-flowing structure. (BRENDA Tissue and Enzyme Source Ontology, BTO_0001398)
